Organism: Homo sapiens
Source: DSigDB
Evidence: Therapeutic Target Database

Inhibitor (4):
- AVPR1B (arginine vasopressin receptor 1B)
- AVPR1A (arginine vasopressin receptor 1A)
- AVPR2 (arginine vasopressin receptor 2)
- OXTR (oxytocin receptor)

Compound: CHEMBL265858
